Organism: Sus scrofa
Source: TISSUES (Jensen lab), knowledge channel; confidence from 1 to 5
Aspect: BrendaTissueOBO

Genes annotated directly: confidence 4, UniProtKB-RC (5):
- NOS3 (nitric oxide synthase 3)
- HTR2A (5-hydroxytryptamine receptor 2A)
- CAPN2 (calpain 2)
- HTR2B (5-hydroxytryptamine receptor 2B)
- MYLK (myosin light chain kinase)

Term: pulmonary artery
An artery that conveys venous blood from the heart to the lungs.
Identifier: BTO:0000778
Parent terms: is a artery
